Organism: Rattus norvegicus
Source: Gene Ontology annotations
Aspect: biological process
Evidence codes: IDA direct assay; IEA electronic annotation; ISO sequence orthology; ISS sequence or structural similarity

Genes annotated directly (3):
- Slc29a2 (solute carrier family 29 member 2): involved in, IDA PMID:18048066; ISO
- Slc29a1 (solute carrier family 29 member 1): involved in, ISS; IEA; ISO
- Slc29a3 (solute carrier family 29 member 3): involved in, ISS; ISO

Further genes annotated to more specific terms (7):
Aqp9 Psd Slc23a3 Slc28a1 Slc28a2 Slc28a3 Slc43a3

GO term: nucleobase transport
The directed movement of a nucleobase, any nitrogenous base that is a constituent of a nucleoside, nucleotide, or nucleic acid, into, out of or within a cell, or between cells, by means of some agent such as a transporter or pore.
Identifier: GO:0015851
Synonyms: nucleobase transmembrane transport
Parent terms: is a nitrogen compound transport
Child terms with annotated genes: purine nucleobase transport (10); pyrimidine nucleobase transport (7)
